# gga-miR-3532-5p

Organism: Gallus gallus
Source: miRDB v6.0
Method: targets predicted by MirTarget, scored from 50 to 100; a score above 80 is most likely real

Predicted targets, score 80 to 90 (73):
- GOSR2 (golgi SNAP receptor complex member 2)
- FCHO2 (FCH domain only 2)
- DNAJB4 (DnaJ heat shock protein family (Hsp40) member B4)
- MKX (mohawk homeobox)
- GRHL1 (grainyhead like transcription factor 1)
- SPRED1 (sprouty related EVH1 domain containing 1)
- MXD4 (MAX dimerization protein 4)
- PCMTD1 (protein-L-isoaspartate (D-aspartate) O-methyltransferase domain containing 1)
- SRD5A3 (steroid 5 alpha-reductase 3)
- NPVF (neuropeptide VF precursor)
- MPC2 (mitochondrial pyruvate carrier 2)
- PTAR1 (protein prenyltransferase alpha subunit repeat containing 1)
- CCL36 (C-C motif chemokine ligand 33)
- HNF1B (HNF1 homeobox B)
- ANO5 (anoctamin 5)
- PRICKLE1 (prickle planar cell polarity protein 1)
- FBXW7 (F-box and WD repeat domain containing 7)
- ABCC4 (ATP binding cassette subfamily C member 4)
- CCN2 (cellular communication network factor 2)
- ACOX1 (acyl-CoA oxidase 1)
- SYT9 (synaptotagmin IX)
- ACO2 (aconitase 2)
- MYH9 (myosin, heavy chain 9, non-muscle)
- DOCK5 (dedicator of cytokinesis 5)
- NSMF (NMDA receptor synaptonuclear signaling and neuronal migration factor)
- CDK5R1 (cyclin dependent kinase 5 regulatory subunit 1)
- PLXNC1 (plexin C1)
- PDE10A (phosphodiesterase 10A)
- KCTD7 (potassium channel tetramerization domain containing 7)
- GAL (galanin and GMAP prepropeptide)
- LOC107049447 (uncharacterized LOC107049447)
- HIPK3 (homeodomain interacting protein kinase 3)
- AGFG1 (ArfGAP with FG repeats 1)
- NR4A3 (nuclear receptor subfamily 4 group A member 3)
- ADAMTS5 (ADAM metallopeptidase with thrombospondin type 1 motif 5)
- ITIH5 (inter-alpha-trypsin inhibitor heavy chain family member 5)
- SAXO2 (stabilizer of axonemal microtubules 2)
- PRPF38B (pre-mRNA processing factor 38B)
- SCAF11 (SR-related CTD-associated factor 11)
- KLHL34 (kelch like family member 34)
- LOC100857659 (keratin, type I cytoskeletal 42-like)
- CCNC (cyclin C)
- BICD2 (BICD cargo adaptor 2)
- LPGAT1 (lysophosphatidylglycerol acyltransferase 1)
- NPTN (neuroplastin)
- TSC22D1 (TSC22 domain family member 1)
- IRAK4 (interleukin 1 receptor associated kinase 4)
- NDST4 (N-deacetylase and N-sulfotransferase 4)
- SLITRK4 (SLIT and NTRK like family member 4)
- SLC9A3R2 (SLC9A3 regulator 2)
- DDX3X (DEAD-box helicase 3X)
- PCOLCE2 (procollagen C-endopeptidase enhancer 2)
- ADAM10 (ADAM metallopeptidase domain 10)
- OVOL3 (ovo like zinc finger 3)
- MYT1 (myelin transcription factor 1)
- MAFK (MAF bZIP transcription factor K)
- NCOA2 (nuclear receptor coactivator 2)
- MTDH (metadherin)
- SGMS1 (sphingomyelin synthase 1)
- NCKAP5 (NCK associated protein 5)
- KCNS2 (potassium voltage-gated channel modifier subfamily S member 2)
- CHMP2B (charged multivesicular body protein 2B)
- PTPRO (protein tyrosine phosphatase, receptor type O)
- INSIG1 (insulin induced gene 1)
- CA7 (carbonic anhydrase 7)
- ASB14 (ankyrin repeat and SOCS box containing 14)
- KIAA1143 (KIAA1143)
- BCL7A (BAF chromatin remodeling complex subunit BCL7A)
- ITM2B (integral membrane protein 2B)
- CHKA (choline kinase alpha)
- USP28 (ubiquitin specific peptidase 28)
- AGO3 (argonaute 3, RISC catalytic component)
- KIF5B (kinesin family member 5B)

Predicted targets, score 90 to 100 (29):
- BAZ2B (bromodomain adjacent to zinc finger domain 2B)
- RCOR1 (REST corepressor 1)
- ANKIB1 (ankyrin repeat and IBR domain containing 1)
- DOCK9 (dedicator of cytokinesis 9)
- SNX20 (sorting nexin 20)
- UGP2 (UDP-glucose pyrophosphorylase 2)
- KLHL14 (kelch like family member 14)
- PRDM1 (PR/SET domain 1)
- NOX4 (NADPH oxidase 4)
- BCL11A (BCL11 transcription factor A)
- PITPNA (phosphatidylinositol transfer protein alpha)
- RBMS3 (RNA binding motif single stranded interacting protein 3)
- CSMD3 (CUB and Sushi multiple domains 3)
- RIMS2 (regulating synaptic membrane exocytosis 2)
- SAV1 (salvador family WW domain containing protein 1)
- SORBS2 (sorbin and SH3 domain containing 2)
- MSANTD1 (Myb/SANT DNA binding domain containing 1)
- YIPF4 (Yip1 domain family member 4)
- COG5 (component of oligomeric golgi complex 5)
- AP1AR (adaptor related protein complex 1 associated regulatory protein)
- VPS54 (VPS54 subunit of GARP complex)
- MINAR1 (membrane integral NOTCH2 associated receptor 1)
- PRSS12 (serine protease 12)
- JAZF1 (JAZF zinc finger 1)
- MYO1B (myosin IB)
- CENPE (centromere protein E)
- PDZD8 (PDZ domain containing 8)
- MAP2K4 (mitogen-activated protein kinase kinase 4)
- RNF38 (ring finger protein 38)

Transcript models since retired from RefSeq, score 80 or more (57):
NM_204907, XM_004935980, XM_004935981, XM_004935987, XM_004942573, XM_004942659, XM_004944560, XM_004945565, XM_015275303, XM_015275434, XM_015277279, XM_015277444, XM_015282897, XM_015283792, XM_015285083, XM_015285570, XM_015285571, XM_015285572, XM_015285573, XM_015285574, XM_015285575, XM_015285576, XM_015285577, XM_015285578, XM_015285579,
XM_015285580, XM_015285581, XM_015285582, XM_015285583, XM_015285584, XM_015285585, XM_015285587, XM_015285588, XM_015285589, XM_015285591, XM_015285595, XM_015285597, XM_015285598, XM_015285599, XM_015286180, XM_015288658, XM_015289067, XM_015289478, XM_015289479, XM_015289934, XM_015289935, XM_015291732, XM_015292001, XM_015292264, XM_015296863,
XM_015296864, XM_015296865, XM_015296866, XM_015297322, XM_416734, XM_417596, XM_417655
